# positive regulation of NK T cell activation

Organism: Mus musculus
Source: Gene Ontology annotations
Aspect: biological process
Evidence codes: IDA direct assay; IEA electronic annotation; ISO sequence orthology; TAS traceable author statement

Any process that activates or increases the frequency, rate or extent of natural killer T cell activation.

Genes annotated directly (5):
- Cd1d1 (CD1d1 antigen): acts upstream of or within, IDA PMID:10201995; IDA PMID:11754812; IDA PMID:7538697 | involved in, IEA
- Hsph1 (heat shock 105kDa/110kDa protein 1): involved in, TAS PMID:12952910
- Il12a (interleukin 12a): involved in, IEA; ISO
- Il12b (interleukin 12b): involved in, IEA; ISO
- Il23a (interleukin 23, alpha subunit p19): involved in, IEA; ISO

Further genes annotated to more specific terms (6):
Il12rb1, Il12rb2, Il18, Jak2, Rasal3, Tyk2

Identifier: GO:0051135
Synonyms: positive regulation of natural killer T cell activation; positive regulation of natural T cell activation; positive regulation of NK T lymphocyte activation; positive regulation of NK T-cell activation; positive regulation of NK T-lymphocyte activation; positive regulation of NKT cell activation
Parent terms: is a positive regulation of alpha-beta T cell activation; is a regulation of NK T cell activation
Regulates: positively regulates NK T cell activation
Child terms with annotated genes: positive regulation of NK T cell proliferation (9)
